Organism: Homo sapiens
Source: DisGeNET, all sources
Class: Congenital Abnormality

Score 0.1 to 0.3 (3):
EDA CDH3 LIPH

Score below 0.1, mostly text-mined (16):
LPAR6, SOX18, ST14, DSG4, HOXC13, BCS1L, CST6, DSC2, DSC3, DSP, HRAS, RASA1, GPRC5D, GPRC5C, DCAF17, KRT25

Disease: Congenital hypotrichia
UMLS: C4721530
